Organism: Saccharomyces cerevisiae S288C
Source: Gene Ontology annotations
Aspect: biological process
Evidence codes: IMP mutant phenotype

Genes annotated directly (1):
- MYG1 (Myg1p): involved in, IMP PMID:31081026

GO term: positive regulation of cellular respiration
Any process that activates or increases the frequency, rate or extent of cellular respiration.
Identifier: GO:1901857
Synonyms: activation of oxidative metabolic process; activation of oxidative metabolism; positive regulation of oxidative metabolic process; positive regulation of oxidative metabolism; up regulation of cellular respiration; up regulation of oxidative metabolic process
Parent terms: is a positive regulation of metabolic process; is a regulation of cellular respiration
Regulates: positively regulates cellular respiration
